Organism: Homo sapiens
Source: miEAA, GO Annotations indirect mature

microRNAs (114):
hsa-let-7a-5p, hsa-let-7b-5p, hsa-let-7e-5p, hsa-miR-122-5p, hsa-miR-1224-3p, hsa-miR-1228-3p, hsa-miR-125a-3p, hsa-miR-1273h-5p, hsa-miR-129-5p, hsa-miR-143-3p, hsa-miR-149-3p, hsa-miR-150-5p, hsa-miR-154-5p, hsa-miR-186-3p, hsa-miR-193a-5p, hsa-miR-197-3p, hsa-miR-19a-5p, hsa-miR-19b-1-5p, hsa-miR-19b-2-5p, hsa-miR-203b-3p, hsa-miR-219a-1-3p, hsa-miR-223-5p, hsa-miR-24-3p, hsa-miR-26b-5p, hsa-miR-28-3p,
hsa-miR-28-5p, hsa-miR-30b-3p, hsa-miR-30c-1-3p, hsa-miR-30c-2-3p, hsa-miR-30c-5p, hsa-miR-3122, hsa-miR-3127-3p, hsa-miR-3140-3p, hsa-miR-3163, hsa-miR-335-5p, hsa-miR-342-3p, hsa-miR-3689a-3p, hsa-miR-3689b-3p, hsa-miR-3689c, hsa-miR-377-5p, hsa-miR-378a-5p, hsa-miR-380-3p, hsa-miR-383-3p, hsa-miR-3913-5p, hsa-miR-3934-5p, hsa-miR-410-3p, hsa-miR-411-5p, hsa-miR-412-3p, hsa-miR-4284, hsa-miR-450a-1-3p,
hsa-miR-4534, hsa-miR-4639-3p, hsa-miR-4653-3p, hsa-miR-4680-5p, hsa-miR-4694-3p, hsa-miR-4708-5p, hsa-miR-4714-5p, hsa-miR-4728-5p, hsa-miR-4770, hsa-miR-484, hsa-miR-497-3p, hsa-miR-5093, hsa-miR-513b-3p, hsa-miR-520g-3p, hsa-miR-520h, hsa-miR-548a-3p, hsa-miR-548aa, hsa-miR-548ap-3p, hsa-miR-548ar-3p, hsa-miR-548as-3p, hsa-miR-548at-3p, hsa-miR-548ay-3p, hsa-miR-548az-3p, hsa-miR-548e-3p, hsa-miR-548f-3p,
hsa-miR-548t-3p, hsa-miR-5582-3p, hsa-miR-571, hsa-miR-574-5p, hsa-miR-6086, hsa-miR-6088, hsa-miR-615-5p, hsa-miR-640, hsa-miR-6505-5p, hsa-miR-6513-5p, hsa-miR-6514-5p, hsa-miR-6754-3p, hsa-miR-6756-3p, hsa-miR-6778-3p, hsa-miR-6779-5p, hsa-miR-6780a-5p, hsa-miR-6785-5p, hsa-miR-6788-5p, hsa-miR-6790-3p, hsa-miR-6794-3p, hsa-miR-6799-5p, hsa-miR-6821-3p, hsa-miR-6832-3p, hsa-miR-6837-3p, hsa-miR-6867-5p,
hsa-miR-6883-5p, hsa-miR-6885-3p, hsa-miR-7106-5p, hsa-miR-7158-3p, hsa-miR-744-3p, hsa-miR-759, hsa-miR-764, hsa-miR-7977, hsa-miR-8055, hsa-miR-8082, hsa-miR-873-5p, hsa-miR-887-5p, hsa-miR-93-5p, hsa-miR-95-3p

microRNA set: lamellipodium morphogenesis (GO:0072673)
